microRNA set: SPON2
Species: Homo sapiens
Database: miEAA, miRTarBase mature

microRNAs (23):
hsa-miR-9-5p, hsa-miR-4428, hsa-miR-4462, hsa-miR-6891-5p, hsa-miR-6744-5p, hsa-miR-3173-3p, hsa-miR-2110, hsa-miR-5187-5p, hsa-miR-1303, hsa-miR-4468, hsa-miR-6810-5p, hsa-miR-4450, hsa-miR-483-5p, hsa-miR-6763-5p, hsa-miR-32-3p, hsa-miR-2278, hsa-miR-3189-3p, hsa-miR-450a-2-3p, hsa-miR-3150a-3p, hsa-miR-3135b, hsa-miR-6857-5p, hsa-miR-6761-5p, hsa-miR-602
